KEGG_MEDICUS_REFERENCE_SLIT_ROBO_SIGNALING_IN_PODOCYTE
Homo sapiens, MSigDB 2026.2.Hs, KEGG MEDICUS pathways

Pathway Definition from KEGG: SLIT2 == ROBO2 -| (NPHS1+NCK1) -> (WASL+PAK) -> (ACTB,ACTG1). SLIT-ROBO signaling in podocyte. Pathway ID: N01943. Pathway type: Reference. Pathway class: nt06546 IgSF CAM signaling.

Exact source: N01943

Members (10):
ACTB PAK1 WASL NPHS1 ACTG1 ROBO2 PAK2 SLIT2 NCK1 PAK3
